Organism: Homo sapiens
Source: Enrichr library GO Cellular Component 2026
Set type: genes annotated to a Gene Ontology cellular component
Resource: http://www.geneontology.org/

Genes (33):
ARHGEF9, ATP2B2, ATP2B3, BSN, CBLN4, CLCN3, DISC1, GABRB1, GABRB2, GABRB3, GABRD, GABRP, GABRQ, GABRR1, GABRR2, GABRR3, LRFN5, LRRTM1, LRRTM2, MDGA1, NLGN1, NLGN2, NLGN3, NLGN4X, NLGN4Y,
NRXN1, NSF, PCLO, PTPRO, SLC4A10, SLITRK1, SLITRK2, SLITRK3

Gene list: GABA-ergic Synapse (GO:0098982)
